microRNA set: NONMMUG026376
Species: Mus musculus
Database: miEAA, NPInter precursor

microRNAs (1):
- mmu-mir-122
